negative regulation of toll-like receptor 2 signaling pathway
Rattus norvegicus, Gene Ontology annotations

Any process that stops, prevents, or reduces the frequency, rate, or extent of toll-like receptor 2 signaling pathway.

Identifier: GO:0034136
Synonyms: negative regulation of TLR2 signaling pathway; negative regulation of toll-like receptor 2 signalling pathway
Parent terms: is a negative regulation of immune system process; is a negative regulation of signal transduction; is a regulation of toll-like receptor 2 signaling pathway
Regulates: negatively regulates toll-like receptor 2 signaling pathway
Aspect: biological process
Evidence codes: IEA electronic annotation; ISO sequence orthology; ISS sequence or structural similarity

Genes annotated directly (6):
- Acod1 (aconitate decarboxylase 1): involved in, ISO
- Mfhas1 (multifunctional ROCO family signaling regulator 1): involved in, IEA; ISO
- Tlr6 (toll-like receptor 6): involved in, IEA; ISO
- Lyn (LYN proto-oncogene, Src family tyrosine kinase): involved in, ISS; ISO
- Trem2 (triggering receptor expressed on myeloid cells 2): involved in, ISO
- Nod2 (nucleotide-binding oligomerization domain containing 2): acts upstream of or within, ISO
